Gene set: PMC6815046-13073 2019 678 MOESM3 ESM.xlsx-TCF20-Unnamed 0 TCF20
Species: Homo sapiens
Database: Enrichr library Rummagene transcription factors
Study: PMC6815046
Set type: gene sets mined from supplementary tables of open-access papers
Resource: https://rummagene.com/

Genes (79):
ABL1, ACVR1B, AFAP1, AKT1, ARHGAP35, BRPF1, CARM1, CBFA2T2, CHD8, CREBBP, CSK, CSNK2A1, CSNK2A3, CTBP1, CTNNB1, DDX17, DROSHA, EHMT1, EP300, ESR2, GMEB1, GSK3B, HCFC1, HDAC2, IKZF4,
ING5, IRF2BPL, JMY, KANSL1, KAT6A, KAT6B, KDM6A, KMT2A, KMT2C, MDM2, MEN1, MN1, NCOA2, NCOA3, NCOA6, NCOR1, NEDD9, PPP1R10, PRRC2B, RB1, RBBP5, RBFOX2, RELA, RERE, SETD1B,
SF3B4, SIN3A, SIRT1, SMAD2, SMAD4, SMURF1, SP1, SPEN, SRC, SUFU, TAF1, TAF1L, TAF4, TCAF1, TRRAP, TTC17, UBC, UBTF, USF1, USP22, USP3, USP7, WDR5, WDR82, WIZ,
YY1, ZMYM3, ZMYND8, ZNF8
